mesonephric epithelium development
Xenopus laevis, Gene Ontology annotations

The process whose specific outcome is the progression of an epithelium in the mesonephros over time, from its formation to the mature structure. An epithelium is a tissue that covers the internal or external surfaces of an anatomical structure.

Identifier: GO:0072163
Parent terms: is a kidney epithelium development; part of mesonephros development
Child terms with annotated genes: mesonephric tubule development (4)
Aspect: biological process
Evidence codes: ISS sequence or structural similarity

Genes annotated directly (1):
- fgf1.L (fibroblast growth factor 1 L homeolog): acts upstream of or within, ISS

Further genes annotated to more specific terms (3):
- tcf21.L (transcription factor 21 L homeolog)
- lhx1.L (LIM homeobox 1 L homeolog)
- gdnf.L (glial cell derived neurotrophic factor L homeolog)
